Organism: Macaca mulatta
Source: Gene Ontology annotations
Aspect: biological process
Evidence codes: IBA biological aspect of ancestor; IEA electronic annotation

Genes annotated directly (2):
- KIZ (kizuna centrosomal protein): involved in, IEA; IBA
- TRIM36 (tripartite motif containing 36): involved in, IEA; IBA

Genes annotated directly: involved in, IEA (11):
ASPM, AURKA, AURKB, AURKC, CENPE, CHD3, CKAP5, CLASP2, KIF11, SPAG5, UVRAG

Genes annotated directly: involved in, IBA; IEA (5):
- CEP72 (centrosomal protein 72)
- RGS14 (regulator of G protein signaling 14)
- KNSTRN (kinetochore localized astrin (SPAG5) binding protein)
- NTMT1 (N-terminal Xaa-Pro-Lys N-methyltransferase 1)
- AUNIP (aurora kinase A and ninein interacting protein)

Further genes annotated to more specific terms (127):
- TUBGCP5 (tubulin gamma complex component 5)
- HAUS7 (HAUS augmin like complex subunit 7)
- STIL (STIL centriolar assembly protein)
- PLK1 (polo like kinase 1)
- LZTS2 (leucine zipper tumor suppressor 2)
- NUMA1 (nuclear mitotic apparatus protein 1)
- GTF2B (general transcription factor IIB)
- EFHC1 (EF-hand domain containing 1)
- TACC3 (transforming acidic coiled-coil containing protein 3)
- BCCIP (BRCA2 and CDKN1A interacting protein)
- MZT1
- SMC1A (structural maintenance of chromosomes 1A)
- MAP9 (microtubule associated protein 9)
- KANSL3 (KAT8 regulatory NSL complex subunit 3)
- MAPRE1 (microtubule associated protein RP/EB family member 1)
- NEK2 (NIMA related kinase 2)
- PRICKLE1 (prickle planar cell polarity protein 1)
- LSM14A (LSM14A mRNA processing body assembly factor)
- PPP2R1A (protein phosphatase 2 scaffold subunit Aalpha)
- DLGAP5 (DLG associated protein 5)
- SKA1
- STARD9 (StAR related lipid transfer domain containing 9)
- CENPH (centromere protein H)
- RAB11A (RAB11A, member RAS oncogene family)
- SMC3 (structural maintenance of chromosomes 3)
- CSNK1D (casein kinase 1 delta)
- H9H3J4
- SPC25 (SPC25 component of NDC80 kinetochore complex)
- EZR (ezrin)
- DCTN6 (dynactin subunit 6)
- HAUS8 (HAUS augmin like complex subunit 8)
- AAAS (aladin WD repeat nucleoporin)
- WASHC5 (WASH complex subunit 5)
- DLG1 (discs large MAGUK scaffold protein 1)
- KIFC1 (kinesin family member C1)
- HAUS4 (HAUS augmin like complex subunit 4)
- HAUS1 (HAUS augmin like complex subunit 1)
- CEP63 (centrosomal protein 63)
- PTPA (protein phosphatase 2 phosphatase activator)
- DYNC1H1 (dynein cytoplasmic 1 heavy chain 1)
- PRC1 (protein regulator of cytokinesis 1)
- TBCE (tubulin folding cofactor E)
- TPPP (tubulin polymerization promoting protein)
- ARHGEF10 (Rho guanine nucleotide exchange factor 10)
- GPSM2 (G protein signaling modulator 2)
- KIF4A (kinesin family member 4A)
- CCDC66 (coiled-coil domain containing 66)
- RACGAP1 (Rac GTPase activating protein 1)
- STAG1 (STAG1 cohesin complex component)
- KIF4B (kinesin family member 4B)
- CCDC61 (coiled-coil domain containing 61)
- INO80 (INO80 complex ATPase subunit)
- EML1 (EMAP like 1)
- CEP126 (centrosomal protein 126)
- ZNF207 (zinc finger protein 207)
- CFAP100 (cilia and flagella associated protein 100)
- LIMK2 (LIM domain kinase 2)
- DDB1 (damage specific DNA binding protein 1)
- DCTN2 (dynactin subunit 2)
- HAUS5 (HAUS augmin like complex subunit 5)
- CEP57 (centrosomal protein 57)
- PCNT (pericentrin)
- WDR62 (WD repeat domain 62)
- GOLGA2 (golgin A2)
- ILK (integrin linked kinase)
- NEK7 (NIMA related kinase 7)
- RANGRF (RAN guanine nucleotide release factor)
- PLK3 (polo like kinase 3)
- F6TSW2
- TUBGCP6 (tubulin gamma complex component 6)
- CLASP1 (cytoplasmic linker associated protein 1)
- PLK2 (polo like kinase 2)
- KPNB1 (karyopherin subunit beta 1)
- KANSL1 (KAT8 regulatory NSL complex subunit 1)
- CHEK2 (checkpoint kinase 2)
- ABRAXAS1 (abraxas 1, BRCA1 A complex subunit)
- NUDC (nuclear distribution C, dynein complex regulator)
- CCDC69 (coiled-coil domain containing 69)
- NDC80 (NDC80 kinetochore complex component)
- KIF23 (kinesin family member 23)
- BIRC5 (baculoviral IAP repeat containing 5)
- SAC3D1 (SAC3 domain containing 1)
- MISP
- NUF2 (NUF2 component of NDC80 kinetochore complex)
- KATNAL2 (katanin catalytic subunit A1 like 2)
- SKA2
- MAPRE2 (microtubule associated protein RP/EB family member 2)
- ABRAXAS2 (abraxas 2, BRISC complex subunit)
- HAUS2 (HAUS augmin like complex subunit 2)
- KIF2A (kinesin family member 2A)
- CDKL5 (cyclin dependent kinase like 5)
- POLN (DNA polymerase nu)
- TACC2 (transforming acidic coiled-coil containing protein 2)
- PLK5 (polo like kinase 5 (inactive))
- KASH5 (KASH domain containing 5)
- SPAST (spastin)
- MAP1S (microtubule associated protein 1S)
- HAUS6 (HAUS augmin like complex subunit 6)
- HDAC3 (histone deacetylase 3)
- SBDS (SBDS ribosome maturation factor)
- TACC1 (transforming acidic coiled-coil containing protein 1)
- KIF3B (kinesin family member 3B)
- STAG2 (STAG2 cohesin complex component)
- MOS (MOS proto-oncogene, serine/threonine kinase)
- RHOA (ras homolog family member A)
- UHRF1 (ubiquitin like with PHD and ring finger domains 1)
- TUBG2 (tubulin gamma 2)
- HAUS3 (HAUS augmin like complex subunit 3)
- RCC1 (regulator of chromosome condensation 1)
- FAM110A (family with sequence similarity 110 member A)
- WRAP73 (WD repeat containing, antisense to TP73)
- INCENP (inner centromere protein)
- CEP192 (centrosomal protein 192)
- TPX2 (TPX2 microtubule nucleation factor)
- SKA3
- TUBGCP4 (tubulin gamma complex component 4)
- PPP2R1B (protein phosphatase 2 scaffold subunit Abeta)
- NEK6 (NIMA related kinase 6)
- RPS3 (ribosomal protein S3)
- NCOR1 (nuclear receptor corepressor 1)
- A0A1D5R4G6
- TUBGCP3 (tubulin gamma complex component 3)
- SPICE1
- CEP57L1 (centrosomal protein 57 like 1)
- TUBGCP2 (tubulin gamma complex component 2)
- CCNB1 (cyclin B1)
- PIBF1 (progesterone immunomodulatory binding factor 1)

GO term: spindle organization
A process that is carried out at the cellular level which results in the assembly, arrangement of constituent parts, or disassembly of the spindle, the array of microtubules and associated molecules that forms between opposite poles of a eukaryotic cell during DNA segregation and serves to move the duplicated chromosomes apart.
Identifier: GO:0007051
Synonyms: spindle organisation
Parent terms: is a microtubule cytoskeleton organization; is a cell cycle process
Child terms with annotated genes: meiotic spindle organization (10); mitotic spindle organization (87); astral microtubule organization (12); spindle assembly (84); spindle disassembly (2); spindle elongation (7)
